Organism: Homo sapiens
Source: ChEA3 tissue library, retina
Content: genes co-expressed with the factor in samples of this tissue

Co-expressed genes (300):
R3HCC1, IFT70A, ATP6V1A, FSBP, ENO1P4, C2orf42, AL356053.1, ZNF564, AC007389.1, RP11-206L10.8, RBP3, SETD3, C3orf18, RP3-400B16.2, RAD54B, CDKL4, TMEM232, CCDC7, OMA1, ATAD1, RP11-667F9.1, BMS1P7, SYDE2, TSPYL1, ABHD17B,
AGTPBP1, UFSP2, CAMSAP1, CCDC87, TIGD4, RP5-1136G13.1, PRELID2, CATSPERT, CEACAM16, DEF6, ZNF544, ARHGAP12, TRPC1, TMED4, AL513412.1, GUCY2F, AKR1E2, GLUL, KLHDC1, SFMBT2, SV2B, PLA2G12B, DNAAF11, FAM171B, SLC4A7,
VWA8, PLEKHF2, ULK4, HELQ, SOWAHA, GUCA1B, TF, RP11-346J10.2, EXOC6, SLC4A10, KRT18P33, SLC25A25, LRRC37A15P, PPP3R1, RASSF2, ACBD5, ZNF14, EID2B, FAM174A, CT45A11P, HECTD1, CRY2, KBTBD3, NKAPL, OR5P3,
ZDHHC2, USP20, ZNF782, RP11-582E3.4, MAP3K1, ATP5F1C, TLCD5, AQP4, CCDC126, PFKFB2, HOOK1, LNP1, RP11-707M1.1, FMC1-LUC7L2, FAM169A, MAN1A2, AIPL1, SERINC4, DYNC2H1, CTD-2521M24.10, CCSAP, STPG2, ARL6IP5, DNAI7, DISC1,
TTC39C, FBXL5, IFT46, FAM185BP, HIPK3, DNAAF19, CEP70, UNC119, TMEM215, RP11-237P21.1, KRT8P46, RIMS1, RP4-791K14.2, PIH1D2, MPC1, FAM187A, XIAP, ZNF394, BBS9, GPR37, AC026348.1, AGGF1, LPGAT1, DNAJB14, GNB1,
ARPIN-AP3S2, NDUFC1, YPEL2, ITPR2, SPDYE18, PNRC1, ZZZ3, ZBTB6, THSD7B, SERPINI1, MYNN, UBL3, BTBD10, ZBTB46, THSD1, SERINC1, GPR160, PIWIL4, FSCN2, RIMS2, TMEM196, ABCD2, KCNA5, ARL4D, DPY19L1P1,
TTLL1, ANKAR, AMFR, CFAP46, FAM149A, ZNF91, PARGP1, HPS5, CPE, EVI5, LPXN, SAG, U47924.6, SEC62, PPM1B, RP3-380C13.2, CEP44, IGSF11, TRAJ44, CACNA1F, ELSPBP1, ANO2, USH2A, FBXL17, RP11-162P23.2,
LIN7C, RP11-382M14.1, RP11-204M4.2, WDR47, AC011330.5, CDK13, CFAP47, BIVM-ERCC5, CCSER1, EXOC8, IFT70B, C1orf141, DDB1, RNF14, PEBP1, TRAJ19, TBCEL, ELOVL4, RNF170, RP11-313P13.4, PDE8A, SWT1, IMPG1, ECEL1, RAB28,
PDE6B, PCDH15, SERF1B, RP11-98J23.2, IGSF8, TRAJ38, MTA2, IFT74, DNAJC5, SGMS1, RALGAPA1, BBS2, RP11-141C7.2, ZNF800, ABCG1, ARL13B, TRAJ45, DHDH, PDE6A, PRMT9, RP5-1022E24.6, TRAJ48, GRK4, FABP12, PLCH2,
TBC1D12, DHTKD1, ZPBP, HEPN1, SUCO, NKIRAS1, KCNV2, HMGB1P31, CNGA1, WI2-1896O14.1, SSX2IP, RP11-62H7.3, RLBP1, CREBL2, MYO3A, C1QL3, KLHL34, LRRC39, FSTL5, DNAH7, CA2, RP11-318K12.1, DENND4A, EXOC4, ATP6V0E2,
KBTBD7, CLUL1, BBS12, PRPH2, CLCN4, NSMCE3, ABCA7, OR3A2, SPTBN5, CPLX4, DMD, TRAJ46, HMGCLL1, TEF, RS1, PEX14, SCG2, KCNAB1, DLG4, GDF10, PPP1R42, TRAJ39, ARMC9, PLS1, ATRNL1,
TTC33, CRADD, PTP4A3, HERC2P7, CLEC4A, CETN4P, GALNT11, PPP1R3C, HTR1F, ACSL6, CLCN3, TRAJ24, USP32, TRAJ43, PLEKHO2, RP1, MINAR1, CRYM, FMN1, NAP1L3, CHRM4, ABCA4, ROM1, SH3TC2, GUCY2D

Transcription factor: ZBTB22 (zinc finger and BTB domain containing 22)
